# PMC10363146-41598 2023 38681 MOESM1 ESM.pdf-501-BUB1 BUB1

Organism: Homo sapiens
Source: Enrichr library Rummagene kinases
Set type: gene sets mined from supplementary tables of open-access papers
Resource: https://rummagene.com/

Genes (23):
AHCTF1 CARS1 CKAP2L EYA4 FAM219A GOLT1A GRAMD1A HSPA12A KCNJ8 LRR1 MRPS35 OR5B2 OR8K5 PLEKHA3 POGK RCOR3 SAYSD1 SEMA6B SRFBP1 STEEP1 TAF9B THOC2 UNC5CL

Study: PMC10363146
